# GABRB3 Mutation and Adenosine Deaminase Polymorphism

Organism: Homo sapiens
Source: Enrichr library Elsevier Pathway Collection
Set type: genes taking part in a curated pathway
Resource: http://www.transgene.ru/disease-pathways/

Genes (11):
ADA, ADORA1, ADORA2A, GABRB3, GAD1, GLS2, GNA15, GNAS, ITPR1, PLCB1, SLC32A1
